Organism: Gallus gallus
Source: Gene Ontology annotations
Aspect: molecular function
Evidence codes: EXP inferred from experiment; IEA electronic annotation; ISS sequence or structural similarity

Genes annotated directly (2):
- HPGDS: enables, EXP PMID:9657971; IEA; ISS
- PTGDS: enables, IEA

GO term: prostaglandin-D synthase activity
Catalysis of the reaction: prostaglandin H(2) = prostaglandin D(2).
Identifier: GO:0004667
Parent terms: is a intramolecular oxidoreductase activity
